Organism: Rattus norvegicus
Source: Rat Genome Database disease ontology annotations
Evidence codes: IEP expression pattern; ISO sequence orthology

Genes annotated directly (15):
- Ccl2 (C-C motif chemokine ligand 2): treatment, ISO PMID:27980102
- Ccr1 (C-C motif chemokine receptor 1): ISO PMID:15368307
- Cp (ceruloplasmin): IEP PMID:19526092
- Cps1 (carbamoyl-phosphate synthase 1): IEP PMID:8821709
- Cxcl1 (C-X-C motif chemokine ligand 1): IEP PMID:18642776
- Cxcl2 (C-X-C motif chemokine ligand 2): IEP PMID:18642776
- H19 (H19 imprinted maternally expressed transcript): ISO from CTD PMID:18559427
- Icam1 (intercellular adhesion molecule 1): treatment, ISO PMID:21695461
- Lcn2 (lipocalin 2): ISO from CTD PMID:18559427
- Met (MET proto-oncogene, receptor tyrosine kinase): IEP PMID:8781331
- Otc (ornithine transcarbamylase): IEP PMID:8821709
- Slco1b2 (solute carrier organic anion transporter family member 1B2): IEP PMID:12127424
- Tff3 (trefoil factor 3): ISO from CTD PMID:18559427
- Ubd (ubiquitin like modifier D): ISO from CTD PMID:18559427
- Vip (vasoactive intestinal peptide): ISO PMID:19222997

Further genes annotated to more specific terms (2):
- Rnasel (ribonuclease L)
- Cd40 (CD40 molecule)

Disease: Animal Hepatitis
INFLAMMATION of the LIVER in non-human animals.
Identifier: DOID:9000722
Synonyms: animal hepatitides
Parent terms: is a hepatitis; is a Animal Diseases
Child terms with annotated genes: Animal Viral Hepatitis (2)
